ZNF652 (Homo sapiens): relations recorded in curated interaction databases

ZNF652 interacts with CBFA2T2 (IntAct/HPRD) [PMID 16966434]; CBFA2T3 (IntAct/HPRD) [PMID 16966434]; ESR1 (IntAct/BioGRID) [PMID 31527615]; ESR2 (BioGRID) [PMID 29509190]; FOS (IntAct) [PMID 20195357]; PDIA4 (IntAct/BioGRID) [PMID 30021884]; RNF4 (BioGRID) [PMID 29180619]; RUNX1T1 (IntAct/HPRD) [PMID 16966434]; TRIM14 (BioGRID) [PMID 29053956].